cbp
Homo sapiens, Harmonizome dataset GeneRIF Biological Term Annotations

Set type: biological term
Association: gene-biological term associations from literature-supported statements describing functions of genes
Measurement: association by literature curation

Genes (100):
- IFNAR1 (interferon alpha and beta receptor subunit 1)
- TDG (thymine DNA glycosylase)
- KDM3B (lysine demethylase 3B)
- SP1 (Sp1 transcription factor)
- NFKB1 (nuclear factor kappa B subunit 1)
- PGR (progesterone receptor)
- CHUK (component of inhibitor of nuclear factor kappa B kinase complex)
- SRA1 (steroid receptor RNA activator 1)
- CD59 (CD59 molecule (CD59 blood group))
- TP53 (tumor protein p53)
- CCN1 (cellular communication network factor 1)
- SERTAD1 (SERTA domain containing 1)
- ONECUT1 (one cut homeobox 1)
- JUN (Jun proto-oncogene, AP-1 transcription factor subunit)
- STAT5A (signal transducer and activator of transcription 5A)
- ACSS2 (acyl-CoA synthetase short chain family member 2)
- SND1 (staphylococcal nuclease and tudor domain containing 1)
- GSK3B (glycogen synthase kinase 3 beta)
- AKT1 (AKT serine/threonine kinase 1)
- SMARCA4 (SWI/SNF related BAF chromatin remodeling complex subunit ATPase 4)
- ESR2 (estrogen receptor 2)
- MED1 (mediator complex subunit 1)
- CSK (C-terminal Src kinase)
- XAF1 (XIAP associated factor 1)
- BIRC5 (baculoviral IAP repeat containing 5)
- SIRT2 (sirtuin 2)
- ABCB1 (ATP binding cassette subfamily B member 1)
- MED25 (mediator complex subunit 25)
- FOXO1 (forkhead box O1)
- CTNNB1 (catenin beta 1)
- BUB1B (BUB1 mitotic checkpoint serine/threonine kinase B)
- CARM1 (coactivator associated arginine methyltransferase 1)
- ATXN7 (ataxin 7)
- CREBBP (CREB binding lysine acetyltransferase)
- FOS (Fos proto-oncogene, AP-1 transcription factor subunit)
- RAD51 (RAD51 recombinase)
- GNRH2 (gonadotropin releasing hormone 2)
- GAPDH (glyceraldehyde-3-phosphate dehydrogenase)
- PHOX2B (paired like homeobox 2B)
- NFKB2 (nuclear factor kappa B subunit 2)
- IRF3 (interferon regulatory factor 3)
- IL4 (interleukin 4)
- PAG1 (phosphoprotein membrane anchor with glycosphingolipid microdomains 1)
- HTT (huntingtin)
- KMT2A (lysine methyltransferase 2A)
- POU1F1 (POU class 1 homeobox 1)
- FSCN1 (fascin actin-bundling protein 1)
- RUNX1 (RUNX family transcription factor 1)
- CEBPD (CCAAT enhancer binding protein delta)
- EGF (epidermal growth factor)
- ETS1 (ETS proto-oncogene 1, transcription factor)
- ATF4 (activating transcription factor 4)
- CREB1 (cAMP responsive element binding protein 1)
- MEIS1 (Meis homeobox 1)
- AIRE (autoimmune regulator)
- MDM2 (MDM2 proto-oncogene)
- HIF1A (hypoxia inducible factor 1 subunit alpha)
- XRCC6 (X-ray repair cross complementing 6)
- FUS (FUS DNA/RNA binding protein)
- EHF (ETS homologous factor)
- HAS2 (hyaluronan synthase 2)
- RARA (retinoic acid receptor alpha)
- DDX5 (DEAD-box helicase 5)
- ALAS1 (5'-aminolevulinate synthase 1)
- IFNB1 (interferon beta 1)
- SIRT1 (sirtuin 1)
- NCOR1 (nuclear receptor corepressor 1)
- PYGO2 (pygopus family PHD finger 2)
- TNFRSF10B (TNF receptor superfamily member 10b)
- CIITA (class II major histocompatibility complex transactivator)
- JUP (junction plakoglobin)
- SRC (SRC proto-oncogene, non-receptor tyrosine kinase)
- ESR1 (estrogen receptor 1)
- BRCA1 (BRCA1 DNA repair associated)
- PRKACA (protein kinase cAMP-activated catalytic subunit alpha)
- SOX9 (SRY-box transcription factor 9)
- LMO2 (LIM domain only 2)
- PTH1R (parathyroid hormone 1 receptor)
- RELA (RELA proto-oncogene, NF-kB subunit)
- MYC (MYC proto-oncogene, bHLH transcription factor)
- PTEN (phosphatase and tensin homolog)
- GSK3A (glycogen synthase kinase 3 alpha)
- MAPK3 (mitogen-activated protein kinase 3)
- GCM1 (GCM transcription factor 1)
- HLA-G (major histocompatibility complex, class I, G)
- COPS2 (COP9 signalosome subunit 2)
- EPAS1 (endothelial PAS domain protein 1)
- YY1 (YY1 transcription factor)
- PBX1 (PBX homeobox 1)
- ELF3 (E74 like ETS transcription factor 3)
- FUT7 (fucosyltransferase 7)
- EP300 (EP300 lysine acetyltransferase)
- IKBKG (inhibitor of nuclear factor kappa B kinase regulatory subunit gamma)
- IRF1 (interferon regulatory factor 1)
- STAT6 (signal transducer and activator of transcription 6)
- TAF6L (TATA-box binding protein associated factor 6 like)
- KAT2B (lysine acetyltransferase 2B)
- TGS1 (trimethylguanosine synthase 1)
- NBN (nibrin)
- TLX1 (T cell leukemia homeobox 1)
